Set: alox15
Organism: Homo sapiens
Source: Harmonizome dataset GeneRIF Biological Term Annotations
Set type: biological term
Association: gene-biological term associations from literature-supported statements describing functions of genes
Measurement: association by literature curation
arachidonate 15-lipoxygenase.  (NCBI Entrez Gene Database, 246)

Genes (11):
CAPNS1 ALOX5AP LEP ALOX12 LPCAT2 KDM6A SPI1 IL6 VIM FADS2 ALOX15
